Organism: Canis lupus familiaris
Source: Gene Ontology annotations
Aspect: molecular function
Evidence codes: IBA biological aspect of ancestor; IEA electronic annotation

Genes annotated directly (2):
- HSD17B4 (hydroxysteroid 17-beta dehydrogenase 4): enables, IEA
- HTD2: enables, IEA

Genes annotated directly: enables, IBA; IEA (4):
- HACD2
- HACD1
- HACD3
- HACD4

Further genes annotated to more specific terms (1):
CDYL

GO term: 3-hydroxyacyl-CoA dehydratase activity
Catalysis of the reaction: a 3-hydroxy-fatty acyl-CoA = a (2E)-enoyl-CoA + H2O.
Identifier: GO:0018812
Parent terms: is a enoyl-CoA hydratase activity
Child terms with annotated genes: (2E)-enoyl-CoA hydratase activity (5); (2E)-butenoyl-CoA hydratase activity (1)
